# multisubunit

Organism: Homo sapiens
Source: Harmonizome dataset GeneRIF Biological Term Annotations
Set type: biological term
Association: gene-biological term associations from literature-supported statements describing functions of genes
Measurement: association by literature curation

Genes (28):
RBX1 POU5F1 DDB1 YY1 COP1 MSL1 KAT8 INTS13 KAT2B USP46 WDR48 MSL2 DET1 E2F4 MSL3 USP12 GJB1 PBRM1 GJA1 IL5 JUN CUL4A STAG2 SOX2 NOLC1
CHEK2 MDM2 RBL2
